CREB5 (cAMP responsive element binding protein 5)
Homo sapiens, ChEA3 tissue library, other lower GI

Content: genes co-expressed with the factor in samples of this tissue

Co-expressed genes (300):
TMEM237, SMARCA1, ZNF501, HACD4, TSPYL5, CDK14, GPRASP3, PDGFC, VEZF1, FKBP14, INPP5F, SKA3, CBX1, MARCKS, PIK3R3, PHTF2, TAF9B, NLGN1, MYNN, MMP16, FRS2, RRAGB, TWSG1, DCBLD2, ZNF286A,
ELOVL4, PRTFDC1, HLTF, QKI, RBPJ, PYGO1, SPATA7, FAM171B, POGLUT2, LRRC8C, GLRB, CD109, MEX3B, GOPC, NBEAP1, FANCB, GMPS, EXOG, CAP2, ZFP69B, HCFC2, ZNF354C, NEMP1, ZNF10, ADAM17,
COMMD2, ZNF658, PRKD3, FANCL, KATNAL1, SLC39A10, RP11-382A20.3, NAP1L3, PTGFR, CUL4B, ZNF260, LSAMP, ZFP37, TMTC1, NECAB1, RBMS1, SAXO6, LRCH2, FXR1, TRPC1, PCDH19, BBX, SMAD5, SLC22A15, BICC1,
SH3BGRL, ST6GALNAC3, MTMR2, ACER2, TBPL1, OSBPL8, C18orf54, EPHA5, ARL6, CAMSAP2, MSANTD3, ZNF730, PKD2, ST6GAL2, JADE3, MICU3, E2F3, DDR2, HECTD2, ZNF625, NHSL2, SYT11, TUT4, EPM2AIP1, FKTN,
HDAC2, TNFSF4, EDNRA, SACS, IL17RD, FAM13B, CFAP97, PPAT, TIPRL, EIF5A2, ACTRT3, GNPDA2, KLF12, NAP1L1, BEND6, CCDC14, WASF1, QSER1, CEP170, SYT15, ZNF287, METTL4, ATF2, SCN2A, FRMD6,
NSMAF, ZKSCAN8, TMEM106B, B3GLCT, CDC27, DSEL, C1QTNF7, B3GALNT1, TTC3, SYNJ1, ZBTB21, MAPK1IP1L, EFNA5, PGBD1, EIF2AK2, RAB23, ANKRD13C, ZNF214, SENP1, DCAF16, U2SURP, WASF3, ITGAV, WEE1, NUDT10,
SAMTOR, RTKN2, RP11-598P20.3, GLT8D2, SLC36A4, CDH10, MAML2, C4orf46, DPY19L1, RECK, RP11-210N13.1, LRRC17, AC013461.1, SPART, ERGIC2, E2F6, LNPK, POGLUT3, FYTTD1, AKT3, MDFIC, ZNF25, KLHL7, FGF2, FAM120C,
SMARCA5, CACNA2D1, SMARCAD1, KIAA1586, HELQ, ATRX, DNAJB4, CEP85L, ZNF300, SHCBP1, CEP120, ZNF491, TPBG, WDR47, LZTFL1, SKA2, OXR1, RCBTB2, CDK19, ZFP1, ZSCAN23, UBLCP1, ATP11C, NOVA1, ZNF449,
PURG, KBTBD6, GSTA4, ZNF391, ZNF732, SPATA31H1, CENPH, MOSPD1, MIB1, TIGD7, UBE2E2, EFCAB7, SPATA6, E2F7, ZYG11B, RP11-548H18.2, PMAIP1, UACA, ZC2HC1A, EXOC5, SPIN1, USP13, ZNF781, PCDHA3, PARP11,
POT1, TRPC3, RP11-144O23.8, TMEFF1, SNAP91, TNPO1, PABPC4L, SUPT20H, TCERG1, SOCS5, TTK, ZDBF2, MINAR1, RNF150, CRYZP1, TMEM263, HTR2B, BTF3L4, ZNF281, VCPKMT, LRP12, PCDH15, PTAR1, MMGT1, RAB6C,
TUSC3, ADAMTS19, RP11-686D22.3, MSANTD3-TMEFF1, MANEA, DESI2, NIPSNAP3B, PPP1R12A, ZDHHC17, IFT80, CPNE8, PFN2, BMI1, HAUS6, MTNAP1, TRIM6, LYPD6, SPRTN, BMPR2, WDHD1, ARL1, KLHL4, CLIC4, ZNF84, GLI3,
ZNF92, WDR35, CIP2A, VN1R108P, KLF10, TXNDC15, ASF1A, ZFP28, PCNX4, DIMT1, MOB4, NUCKS1, MIS18BP1, PLPPR4, AKR1E2, MBLAC2, DIPK2A, AEBP2, FIGN, TWIST1, ZNF148, ZBTB33, RB1, CCDC88A, TOP2B
